# TG(20:1(11Z)/22:0/20:4(8Z,11Z,14Z,17Z))

Organism: Homo sapiens
Source: Harmonizome dataset HMDB Metabolites of Enzymes
Set type: metabolite
Association: protein-metabolite associations by manual literature curation
Measurement: association by literature curation

Genes (34):
LIPA MGLL PNLIPRP2 PLB1 APOA5 CETP MOGAT1 PNLIPRP1 PNPLA3 PNLIP APOC3 DGAT1 P4HB CEL LPL DGAT2 APOA1 CPT1A CD36 MOGAT3 LIPE LIPF APOE LIPG SLC27A1
LIPC CPT2 MOGAT2 MTTP APOA4 PNPLA4 APOB CPT1B CES1

Link: http://www.hmdb.ca/metabolites/HMDB50409
